mannosyltransferase activity
Candida parapsilosis CDC317, Gene Ontology annotations

Catalysis of the transfer of a mannosyl group to an acceptor molecule, typically another carbohydrate or a lipid.

Identifier: GO:0000030
Parent terms: is a hexosyltransferase activity
Child terms with annotated genes: alpha-1,6-mannosyltransferase activity (1); alpha-1,2-mannosyltransferase activity (1); GPI mannosyltransferase activity (2); alpha-1,4-mannosyltransferase activity (1)
Aspect: molecular function
Evidence codes: IEA electronic annotation

Genes annotated directly: enables, IEA (20):
ALG1, ANP1, BMT3, BMT4, BMT7, BMT8, CPAR2_203110, CPAR2_403590, CPAR2_601090, CPAR2_601550, MNN9, MNT1, MNT2, MNT3, OCH1, PMT1, PMT2, PMT4, PMT5, PMT6

Further genes annotated to more specific terms (2):
- CPAR2_106990 (GPI-anchor transamidase)
- CPAR2_400660 (glycosylphosphatidylinositol-alpha 1,4 mannosyltransferase I)
